Term: mosaic variegated aneuploidy syndrome
Species: Homo sapiens
Database: DISEASES (Jensen lab), knowledge channel; confidence from 1 to 5
Description: A syndrome that is characterized by cell mosaicism where at least one-quarter of cells have an abnormal number of chromosomes.
Identifier: DOID:0080688
Synonyms: mosaic variegated aneuplody microcephaly syndrome; mosaic variegated aneuploidy syndromes; Warburton-Anyane-Yeboa Syndrome
Parent terms: is a chromosomal disease; is a intellectual disability; is a microcephaly; is a syndrome

Genes annotated directly (3):
- TRIP13 (thyroid hormone receptor interactor 13): confidence 5, MedlinePlus
- BUB1B (BUB1 mitotic checkpoint serine/threonine kinase B): confidence 5, MedlinePlus
- CEP57 (centrosomal protein 57): confidence 5, MedlinePlus
